# Extrahepatic Cholangiocarcinoma

Organism: Homo sapiens
Source: Enrichr library DisGeNET
Set type: genes associated with a disease
Resource: https://www.disgenet.org

Genes (79):
FGFR2, ROS1, CKS1B, RNF19A, PTGS2, FOXC2, SKP2, WWOX, IDH1, NOS2, BECN1, ERBB2, GPRC5A, TICAM2, CKS1BP7, FOXJ2, CDH1, BAP1, KRAS, RNF43, TPM1, RASSF1, BRAF, GSTP1, VEGFA,
ARID1A, NEUROG1, TWIST1, ATF2, MED15, IL10, CDKN1B, SMAD4, PSMD9, GOPC, IDH2, APC, MSLN, AHSA1, TP53BP1, MAPK1, POLDIP2, GRAP2, CIB1, ROBO2, SLC5A5, ZNRD2, STMN1, MIR34A, AIMP2,
TP53, IFI27, EGI, PEG3, RARRES1, MST1, FOXP3, KMT2C, PRKACA, EZH2, PBRM1, TMED7-TICAM2, PIK3CA, EBAG9, IL6, L1CAM, EGFR, DCTN6, GNAS, DAPK1, MIR221, TMED7, DEPP1, PCAT1, PRKACB,
EGF, MAPK14, PTEN, CRK
